PMC3348545-NIHMS263168-supplement-3.pdf-338-SOX15 SOX15
Homo sapiens, Enrichr library Rummagene transcription factors

Study: PMC3348545
Set type: gene sets mined from supplementary tables of open-access papers
Resource: https://rummagene.com/

Genes (47):
- ALOX12B (arachidonate 12-lipoxygenase, 12R type)
- ALOX15B (arachidonate 15-lipoxygenase type B)
- ALOXE3 (arachidonate epidermal lipoxygenase 3)
- ARHGEF15 (Rho guanine nucleotide exchange factor 15)
- ATP1B2 (ATPase Na+/K+ transporting subunit beta 2)
- AURKB (aurora kinase B)
- BORCS6 (BLOC-1 related complex subunit 6)
- CCDC42 (coiled-coil domain containing 42)
- CFAP52 (cilia and flagella associated protein 52)
- CHD3 (chromodomain helicase DNA binding protein 3)
- CNTROB (centrobin, centriole duplication and spindle assembly protein)
- CTC1 (CST telomere replication complex component 1)
- CYB5D1 (cytochrome b5 domain containing 1)
- DHRS7C (dehydrogenase/reductase 7C)
- DNAH2 (dynein axonemal heavy chain 2)
- EFNB3 (ephrin B3)
- FXR2 (FMR1 autosomal homolog 2)
- GAS7 (growth arrest specific 7)
- GLP2R (glucagon like peptide 2 receptor)
- GUCY2D (guanylate cyclase 2D, retinal)
- HES7 (hes family bHLH transcription factor 7)
- KCNAB3 (potassium voltage-gated channel subfamily A regulatory beta subunit 3)
- KDM6B (lysine demethylase 6B)
- MYH10 (myosin heavy chain 10)
- NAA38 (N-alpha-acetyltransferase 38, NatC auxiliary subunit)
- NDEL1 (nudE neurodevelopment protein 1 like 1)
- NTN1 (netrin 1)
- ODF4 (outer dense fiber of sperm tails 4)
- PER1 (period circadian regulator 1)
- PFAS (phosphoribosylformylglycinamidine synthase)
- PIK3R5 (phosphoinositide-3-kinase regulatory subunit 5)
- PIK3R6 (phosphoinositide-3-kinase regulatory subunit 6)
- RANGRF (RAN guanine nucleotide release factor)
- RCVRN (recoverin)
- RPL26 (ribosomal protein L26)
- RPL26L1 (ribosomal protein L26 like 1)
- SAT2 (spermidine/spermine N1-acetyltransferase family member 2)
- SHBG (sex hormone binding globulin)
- SLC25A35 (solute carrier family 25 member 35)
- STX8 (syntaxin 8)
- TMEM107 (transmembrane protein 107)
- TMEM88 (transmembrane protein 88)
- TP53 (tumor protein p53)
- TRAPPC1 (trafficking protein particle complex subunit 1)
- USP43 (ubiquitin specific peptidase 43)
- VAMP2 (vesicle associated membrane protein 2)
- WRAP53 (WD repeat containing antisense to TP53)
